# viral genome replication

Organism: Macaca mulatta
Source: Gene Ontology annotations
Aspect: biological process
Evidence codes: IEA electronic annotation; ISS sequence or structural similarity

Any process involved directly in viral genome replication, including viral nucleotide metabolism.

Genes annotated directly (3):
- GAS6 (growth arrest specific 6): involved in, IEA; ISS
- GRK2 (G protein-coupled receptor kinase 2): involved in, IEA
- VCP (valosin containing protein): involved in, IEA

Further genes annotated to more specific terms (4):
PCBP1 PCBP3 A0A1D5QC84 PCBP2

Identifier: GO:0019079
Parent terms: is a viral process; part of viral life cycle
Child terms with annotated genes: viral RNA genome replication (4)
